# demyelinating disease

Organism: Rattus norvegicus
Source: Alliance of Genome Resources disease annotations
Evidence codes: IAGP association of genotype and phenotype; IDA direct assay; IEA electronic annotation; IEP expression pattern; IMP mutant phenotype

A central nervous system disease that is characterized by damage to the myelin sheath present around nerve axons.

Associated genes (14):
- Nefl (neurofilament light chain): marker via orthology, IEA based on NEFL (Hsa)
- Cxcr2 (C-X-C motif chemokine receptor 2): implicated, IMP PMID:19616545
- Mrs2 (magnesium transporter MRS2): implicated, IAGP PMID:21253565; IAGP (Mrs2<dmyKyo>) PMID:21253565
- Tslp (thymic stromal lymphopoietin): marker, IEP PMID:24668732
- Mbp (myelin basic protein): implicated, IAGP PMID:10212300; IAGP (Mbp<md>) PMID:10212300
- Klk6 (kallikrein related-peptidase 6): implicated via orthology, IEA based on KLK6 (Hsa)
- S100b (S100 calcium binding protein B): implicated, IDA PMID:21885671
- Tubb4a (tubulin, beta 4A class IVa): implicated, IAGP PMID:28393430
- Cd80 (Cd80 molecule): marker via orthology, IEA based on CD80 (Hsa)
- Nkx2-2 (NK2 homeobox 2): marker, IEP PMID:15048854
- Myc (MYC proto-oncogene, bHLH transcription factor): implicated via orthology, IEA based on MYC (Hsa)
- Ccr2 (C-C motif chemokine receptor 2): marker, IEP PMID:18076762
- Ptgs2 (prostaglandin-endoperoxide synthase 2): marker via orthology, IEA based on PTGS2 (Hsa)
- Entpd1 (ectonucleoside triphosphate diphosphohydrolase 1): marker, IEP PMID:17239402

Further genes annotated to more specific terms (191):
A2m, Acan, Ache, Adamts14, Adipoq, Ager, Agt, Aimp1, Aimp2, Aire, Apoa1, Apoa4, Apoc2, Aqp1, Aqp4, Arsa, Atp11a, B4galt5, B4galt6, Bche, Bcl2l2, Bdnf, Cacna1b, Cav1, Ccl1,
Ccl11, Ccl12, Ccl2, Ccl5, Ccl7, Ccr3, Ccr5, Cd24, Cd28, Cd36, Cd40, Cd46, Cd46l1, Cd59b, Cd86, Cfh, Chi3l1, Chi3l3, Chia, Chial1, Chit1, Ciita, Cldn11, Clec16a, Cmpk2,
Cnp, Cntf, Col1a1, Cspg4, Cst3, Ctla4, Ctsb, Ctss, Degs1, Degs1l1, Degs1l2, Edn1, Eprs1, Fas, Faslg, Fcgr2a, Fcgr2al1, Fcgr3a, Gabra3, Galc, Gc, Gdnf, Gjc2, Gli1, Gprc5b,
Grm8, Grn, Gstm1, Gstm2, Gstm5, Gstp1, Gstt1, H6pd, Havcr1, Havcr1l1, Havcr1l2, Hcrt, Hdac1, Hdac1l, Hepacam, Hikeshi, Hsc70-ps1, Hsp90ab1, Hspa8, Hspa8-ps23, Hspd1, Hspd1l1, Hycc1, Hycc2, Ifnb1,
Ifng, Igf2, Igfbp3, Il13, Il17a, Il1b, Il21, Il21r, Il23r, Il2ra, Il4, Il4r, Il6, Irf5, Jag1, Kif1b, Kif5a, Klc1, Lrch1, Mag, Mal, Mecr, Mlc1, Mmp12, Mmp19,
Mmp9, Mog, Mphosph9, mt-Atp6, mt-Atp8, mt-Nd1, mt-Nd2, Ndufs2, Nectin2, Nefh, Ngfr, Nod2, Nog, Notch4, Phactr2, Pla2g7, Plp1, Pmp22, Pnmt, Polg, Polr1a, Polr1c, Polr3a, Polr3b, Polr3k,
Prf1, Prkn, Psap, Psapl1, Psmb9, Ptpn22, Ptprc, Pycr2, Rars1, Rgma, Rhoa, Rnf220, RT1-B, RT1-Ba, RT1-Bb, RT1-Da, RT1-Db1, RT1-Db2, RT1-Hb-ps1, Serpine1, Sh2d2a, Shh, Slc11a1, Slc25a12, Slc35b2,
Sox2, Spp1, Tap2, Timd2, Timp1, Tlr4, Tmem106b, Tmem163, Tmem63a, Tnf, Tnfrsf1a, Tnfsf9, Trex1, Ufm1, Vdr, Vps11

Identifier: DOID:3213
Synonyms: Clinically Isolated CNS Demyelinating Syndrome; demyelinating diseases; Demyelinating Disorder; Demyelinating Disorders; Demyelination; Demyelinations
Parent terms: is a neurodegenerative disease
Child terms with annotated genes: polyradiculoneuropathy (11); central pontine myelinolysis (2); progressive multifocal leukoencephalopathy (1); Demyelinating Autoimmune Diseases, CNS (151); Hereditary Central Nervous System Demyelinating Diseases (43)
